microglial cell
Danio rerio, Alliance of Genome Resources curated wild-type expression

A central nervous system macrophage found in the parenchyma of the central nervous system.

Identifier: ZFA:0009077
Synonyms: microglia
Parent terms: is a macrophage
Aspect: zebrafish anatomy

Genes expressed here (4):
- apoeb (apolipoprotein Eb): (Larval:Day 6, RNA in situ) PMID:33298459; (Larval:Day 6, RNA in situ) PMID:25615614; 8 more
- csf1ra (colony stimulating factor 1 receptor, a): (Adult, RT-PCR) PMID:30067976
- csf1rb (colony stimulating factor 1 receptor, b): (Adult, RT-PCR) PMID:30067976
- lcp1 (lymphocyte cytosolic protein 1 (L-plastin)): (Larval:Protruding-mouth, immunohistochemistry) PMID:17875807
